Organism: Homo sapiens
Source: miEAA, GO Annotations indirect mature

microRNAs (365):
hsa-let-7a-2-3p, hsa-let-7a-5p, hsa-let-7b-5p, hsa-let-7c-5p, hsa-let-7d-5p, hsa-let-7e-5p, hsa-let-7f-5p, hsa-let-7g-3p, hsa-let-7g-5p, hsa-let-7i-5p, hsa-miR-100-5p, hsa-miR-101-3p, hsa-miR-103a-3p, hsa-miR-106a-5p, hsa-miR-106b-5p, hsa-miR-1199-5p, hsa-miR-1203, hsa-miR-1229-3p, hsa-miR-1236-3p, hsa-miR-1237-3p, hsa-miR-1244, hsa-miR-1248, hsa-miR-1252-3p, hsa-miR-1253, hsa-miR-125b-5p,
hsa-miR-1277-5p, hsa-miR-1279, hsa-miR-128-3p, hsa-miR-1281, hsa-miR-1285-5p, hsa-miR-1292-3p, hsa-miR-1293, hsa-miR-1296-5p, hsa-miR-1297, hsa-miR-1304-3p, hsa-miR-1305, hsa-miR-132-3p, hsa-miR-133a-3p, hsa-miR-133b, hsa-miR-1343-3p, hsa-miR-139-5p, hsa-miR-143-5p, hsa-miR-144-3p, hsa-miR-1468-3p, hsa-miR-148a-3p, hsa-miR-148b-3p, hsa-miR-149-5p, hsa-miR-150-5p, hsa-miR-152-3p, hsa-miR-154-3p,
hsa-miR-155-5p, hsa-miR-15a-5p, hsa-miR-15b-5p, hsa-miR-16-5p, hsa-miR-17-3p, hsa-miR-17-5p, hsa-miR-181a-5p, hsa-miR-181b-5p, hsa-miR-181c-5p, hsa-miR-181d-5p, hsa-miR-183-5p, hsa-miR-186-3p, hsa-miR-186-5p, hsa-miR-187-5p, hsa-miR-190a-3p, hsa-miR-1915-3p, hsa-miR-192-5p, hsa-miR-193b-3p, hsa-miR-194-5p, hsa-miR-195-5p, hsa-miR-196a-5p, hsa-miR-197-3p, hsa-miR-1976, hsa-miR-198, hsa-miR-19a-3p,
hsa-miR-19b-3p, hsa-miR-202-5p, hsa-miR-208a-5p, hsa-miR-208b-5p, hsa-miR-20a-3p, hsa-miR-20a-5p, hsa-miR-20b-5p, hsa-miR-2116-5p, hsa-miR-212-3p, hsa-miR-219a-1-3p, hsa-miR-221-3p, hsa-miR-222-3p, hsa-miR-24-3p, hsa-miR-2681-5p, hsa-miR-26a-5p, hsa-miR-26b-5p, hsa-miR-27b-5p, hsa-miR-28-5p, hsa-miR-297, hsa-miR-300, hsa-miR-302a-3p, hsa-miR-302b-3p, hsa-miR-302c-3p, hsa-miR-302d-3p, hsa-miR-302e,
hsa-miR-3065-3p, hsa-miR-3074-5p, hsa-miR-30a-3p, hsa-miR-30a-5p, hsa-miR-30b-3p, hsa-miR-30b-5p, hsa-miR-30c-5p, hsa-miR-30d-3p, hsa-miR-30d-5p, hsa-miR-30e-3p, hsa-miR-30e-5p, hsa-miR-3123, hsa-miR-3124-3p, hsa-miR-3125, hsa-miR-3127-5p, hsa-miR-3139, hsa-miR-3173-3p, hsa-miR-3185, hsa-miR-3186-5p, hsa-miR-3190-5p, hsa-miR-3194-3p, hsa-miR-3200-5p, hsa-miR-320a-3p, hsa-miR-323a-5p, hsa-miR-326,
hsa-miR-329-3p, hsa-miR-330-3p, hsa-miR-331-3p, hsa-miR-335-5p, hsa-miR-337-3p, hsa-miR-33a-3p, hsa-miR-33a-5p, hsa-miR-33b-5p, hsa-miR-342-3p, hsa-miR-34a-5p, hsa-miR-3617-5p, hsa-miR-362-3p, hsa-miR-3646, hsa-miR-3658, hsa-miR-365a-3p, hsa-miR-365b-3p, hsa-miR-3662, hsa-miR-3675-3p, hsa-miR-3681-5p, hsa-miR-3685, hsa-miR-3688-3p, hsa-miR-372-3p, hsa-miR-373-3p, hsa-miR-374a-3p, hsa-miR-374c-5p,
hsa-miR-375-3p, hsa-miR-376a-2-5p, hsa-miR-378a-3p, hsa-miR-381-3p, hsa-miR-383-3p, hsa-miR-384, hsa-miR-3916, hsa-miR-3918, hsa-miR-3924, hsa-miR-3925-5p, hsa-miR-3926, hsa-miR-3927-3p, hsa-miR-3927-5p, hsa-miR-3941, hsa-miR-3977, hsa-miR-3978, hsa-miR-409-3p, hsa-miR-409-5p, hsa-miR-411-5p, hsa-miR-412-3p, hsa-miR-424-5p, hsa-miR-4257, hsa-miR-4264, hsa-miR-4276, hsa-miR-4279,
hsa-miR-4281, hsa-miR-4302, hsa-miR-4303, hsa-miR-4428, hsa-miR-4432, hsa-miR-4434, hsa-miR-4438, hsa-miR-4455, hsa-miR-4458, hsa-miR-4465, hsa-miR-4477b, hsa-miR-4484, hsa-miR-4485-5p, hsa-miR-4496, hsa-miR-4500, hsa-miR-4502, hsa-miR-4516, hsa-miR-4524a-5p, hsa-miR-4524b-5p, hsa-miR-4527, hsa-miR-4531, hsa-miR-455-3p, hsa-miR-455-5p, hsa-miR-4659a-3p, hsa-miR-4659b-3p,
hsa-miR-4662a-3p, hsa-miR-4662a-5p, hsa-miR-4684-5p, hsa-miR-4698, hsa-miR-4699-5p, hsa-miR-4700-3p, hsa-miR-4722-3p, hsa-miR-4726-3p, hsa-miR-4738-3p, hsa-miR-4755-3p, hsa-miR-4778-3p, hsa-miR-4786-5p, hsa-miR-4789-3p, hsa-miR-4789-5p, hsa-miR-4797-3p, hsa-miR-484, hsa-miR-485-3p, hsa-miR-487a-3p, hsa-miR-487a-5p, hsa-miR-487b-5p, hsa-miR-495-3p, hsa-miR-497-3p, hsa-miR-497-5p, hsa-miR-499a-5p, hsa-miR-5001-3p,
hsa-miR-5004-5p, hsa-miR-5006-5p, hsa-miR-5011-5p, hsa-miR-503-5p, hsa-miR-5088-5p, hsa-miR-511-3p, hsa-miR-516b-5p, hsa-miR-519d-3p, hsa-miR-520a-3p, hsa-miR-520b-3p, hsa-miR-520c-3p, hsa-miR-520d-3p, hsa-miR-520d-5p, hsa-miR-520e-3p, hsa-miR-520g-3p, hsa-miR-520h, hsa-miR-524-3p, hsa-miR-524-5p, hsa-miR-525-3p, hsa-miR-526b-3p, hsa-miR-532-3p, hsa-miR-539-3p, hsa-miR-548a-5p, hsa-miR-548ab, hsa-miR-548ad-5p,
hsa-miR-548ae-5p, hsa-miR-548ag, hsa-miR-548ai, hsa-miR-548aj-5p, hsa-miR-548ak, hsa-miR-548am-5p, hsa-miR-548ap-5p, hsa-miR-548aq-5p, hsa-miR-548ar-5p, hsa-miR-548as-5p, hsa-miR-548au-5p, hsa-miR-548aw, hsa-miR-548ay-5p, hsa-miR-548az-5p, hsa-miR-548b-5p, hsa-miR-548ba, hsa-miR-548bb-5p, hsa-miR-548c-3p, hsa-miR-548c-5p, hsa-miR-548d-5p, hsa-miR-548f-5p, hsa-miR-548g-5p, hsa-miR-548h-5p, hsa-miR-548i, hsa-miR-548j-5p,
hsa-miR-548n, hsa-miR-548o-5p, hsa-miR-548s, hsa-miR-548t-5p, hsa-miR-548v, hsa-miR-548w, hsa-miR-548x-5p, hsa-miR-548y, hsa-miR-5571-5p, hsa-miR-5584-3p, hsa-miR-559, hsa-miR-567, hsa-miR-5688, hsa-miR-5692a, hsa-miR-5697, hsa-miR-570-5p, hsa-miR-5703, hsa-miR-576-3p, hsa-miR-581, hsa-miR-582-5p, hsa-miR-599, hsa-miR-603, hsa-miR-6077, hsa-miR-6080, hsa-miR-6083,
hsa-miR-615-3p, hsa-miR-619-5p, hsa-miR-627-3p, hsa-miR-641, hsa-miR-646, hsa-miR-6501-3p, hsa-miR-6503-5p, hsa-miR-6504-3p, hsa-miR-6508-5p, hsa-miR-655-3p, hsa-miR-662, hsa-miR-6715a-3p, hsa-miR-6727-3p, hsa-miR-6733-3p, hsa-miR-6736-3p, hsa-miR-6747-3p, hsa-miR-6750-3p, hsa-miR-6751-3p, hsa-miR-6753-3p, hsa-miR-6754-3p, hsa-miR-676-5p, hsa-miR-6764-5p, hsa-miR-6771-3p, hsa-miR-6778-3p, hsa-miR-6783-3p,
hsa-miR-6787-3p, hsa-miR-6801-5p, hsa-miR-6807-5p, hsa-miR-6826-5p, hsa-miR-6831-5p, hsa-miR-6832-5p, hsa-miR-6838-5p, hsa-miR-6840-3p, hsa-miR-6847-5p, hsa-miR-6849-3p, hsa-miR-6849-5p, hsa-miR-6850-3p, hsa-miR-6859-5p, hsa-miR-6868-3p, hsa-miR-6871-5p, hsa-miR-6875-3p, hsa-miR-6890-3p, hsa-miR-6891-5p, hsa-miR-7-1-3p, hsa-miR-7-2-3p, hsa-miR-7-5p, hsa-miR-708-5p, hsa-miR-7107-3p, hsa-miR-7151-3p, hsa-miR-7152-5p,
hsa-miR-744-5p, hsa-miR-760, hsa-miR-766-3p, hsa-miR-7856-5p, hsa-miR-802, hsa-miR-8067, hsa-miR-8087, hsa-miR-8485, hsa-miR-876-3p, hsa-miR-877-3p, hsa-miR-9-5p, hsa-miR-924, hsa-miR-92a-3p, hsa-miR-93-5p, hsa-miR-98-5p

microRNA set: NLS-dependent protein nuclear import complex (GO:0042564)
